microRNA set: modification of postsynaptic structure
Species: Homo sapiens
Database: miEAA, miRPathDB GO Biological process mature

microRNAs (7):
hsa-miR-320c, hsa-miR-182-5p, hsa-miR-200a-3p, hsa-miR-31-5p, hsa-miR-6881-5p, hsa-miR-200b-3p, hsa-miR-218-5p
